DOVITINIB
Homo sapiens, Probes & Drugs

Targets (208):
- AAK1: biochemical pActivity 6.77
- ABCG2: cellular pActivity 4.99
- ABL1: biochemical pActivity 6.49
- ABL2: biochemical pActivity 5.98
- ACVR1: biochemical pActivity 5.9
- ALK: biochemical pActivity 5.46
- ANKK1 (ankyrin repeat and kinase domain containing 1): biochemical pActivity 7.1
- AURKB: biochemical pActivity 6.55
- AURKC: biochemical pActivity 5.96
- AXL: biochemical pActivity 5.42
- BCR: biochemical pActivity 4.76
- BLK: biochemical pActivity 6.72
- BMP2K: biochemical pActivity 7.27
- BMPR2: biochemical pActivity 5.51
- BRSK1: biochemical pActivity 6.4
- BTK: biochemical pActivity 5.7
- CAMK1G (calcium/calmodulin dependent protein kinase IG): biochemical pActivity 9.0
- CAMK2D: biochemical pActivity 6.5
- CAMK2G: biochemical pActivity 6.1
- CAMKK1: biochemical pActivity 5.51
- CAMKK2: biochemical pActivity 6.8
- CDK16: biochemical pActivity 6.37
- CDK17: biochemical pActivity 5.52
- CDK18: biochemical pActivity 5.08
- CDK3: biochemical pActivity 5.83
- CDK4: biochemical pActivity 5.73
- CDK6: biochemical pActivity 5.55
- CDK7: biochemical pActivity 5.58
- CDKL2: biochemical pActivity 6.75
- CDPK1: biochemical pActivity 6.21
- CHEK1: biochemical pActivity 5.92
- CHEK2: biochemical pActivity 5.8
- CHUK: biochemical pActivity 5.75
- CIT: biochemical pActivity 5.09
- CLK1: biochemical pActivity 5.17
- CLK2: biochemical pActivity 5.77
- CLK4: biochemical pActivity 5.19
- CSF1R: inhibitor; biochemical pActivity 7.4
- CSNK1D: biochemical pActivity 5.8
- CSNK2A1: biochemical pActivity 5.72
- CSNK2A2: biochemical pActivity 5.87
- DAPK3: biochemical pActivity 5.68
- DCLK3: biochemical pActivity 5.89
- DDR1: biochemical pActivity 5.6
- DDR2: biochemical pActivity 5.07
- DLK1: biochemical pActivity 5.68
- DYRK2: biochemical pActivity 5.22
- EGFR: biochemical pActivity 5.94
- EIF2AK2: biochemical pActivity 5.55
- EIF2AK4: biochemical pActivity 6.6
- EPHB6: biochemical pActivity 6.66
- FGFR1: inhibitor; biochemical pActivity 7.6; cellular pActivity 7.44
- FGFR2: biochemical pActivity 6.39
- FGFR3: inhibitor; biochemical pActivity 7.4; cellular pActivity 8.05; drug target
- FGFR4: biochemical pActivity 5.37
- FGR: biochemical pActivity 6.72
- FLT1: biochemical pActivity 7.4; cellular pActivity 8.0
- FLT3: biochemical pActivity 8.44; cellular pActivity 9.0
- FLT4: biochemical pActivity 7.55; cellular pActivity 8.1
- FRK: biochemical pActivity 5.64
- FYN: biochemical pActivity 6.36
- GAK: biochemical pActivity 6.31
- GRK1: biochemical pActivity 5.66
- GRK4: biochemical pActivity 7.01
- GRK7: biochemical pActivity 5.89
- GSK3B: biochemical pActivity 6.46
- HCK (HCK proto-oncogene, Src family tyrosine kinase): biochemical pActivity 5.72
- HIPK1: biochemical pActivity 5.38
- HIPK2: biochemical pActivity 6.3
- HIPK3: biochemical pActivity 5.29
- HUNK (hormonally up-regulated Neu-associated kinase): biochemical pActivity 6.39
- IKBKE: biochemical pActivity 6.21
- INSR: biochemical pActivity 5.8
- IRAK1: biochemical pActivity 6.34
- IRAK4: biochemical pActivity 6.28
- ITK: biochemical pActivity 6.28
- JAK1: biochemical pActivity 6.42
- JAK2: biochemical pActivity 6.0
- JAK3: biochemical pActivity 5.72
- KDR: biochemical pActivity 7.19; cellular pActivity 7.62
- KIT: inhibitor; biochemical pActivity 8.12; cellular pActivity 9.0
- LATS1: biochemical pActivity 5.77
- LATS2: biochemical pActivity 6.28
- LCK: biochemical pActivity 6.6
- LIMK1 (LIM domain kinase 1): biochemical pActivity 5.7
- LRRK2 (leucine rich repeat kinase 2): biochemical pActivity 6.06
- LYN: biochemical pActivity 6.12
- MAP2K1 (mitogen-activated protein kinase kinase 1): biochemical pActivity 6.28
- MAP2K2: biochemical pActivity 6.46
- MAP2K5: biochemical pActivity 6.65
- MAP3K10: biochemical pActivity 5.8
- MAP3K11: biochemical pActivity 5.66
- MAP3K12: biochemical pActivity 5.68
- MAP3K13 (mitogen-activated protein kinase kinase kinase 13): biochemical pActivity 6.77
- MAP3K19: biochemical pActivity 7.92
- MAP3K2: biochemical pActivity 7.15
- MAP3K20: biochemical pActivity 5.1
- MAP3K4: biochemical pActivity 5.26
- MAP3K7: biochemical pActivity 6.2
- MAP3K9: biochemical pActivity 5.0
- MAP4K1: biochemical pActivity 7.36
- MAP4K2: biochemical pActivity 5.72
- MAP4K3: biochemical pActivity 6.25
- MAP4K4: biochemical pActivity 6.8
- MAP4K5: biochemical pActivity 6.21
- MAPK10: biochemical pActivity 6.2
- MAPK8: biochemical pActivity 5.5
- MARK1: biochemical pActivity 5.64
- MARK2: biochemical pActivity 5.82
- MARK3: biochemical pActivity 5.47
- MARK4: biochemical pActivity 5.89
- MAST1: biochemical pActivity 7.4
- MELK: biochemical pActivity 5.8
- MERTK: biochemical pActivity 5.75
- MINK1: biochemical pActivity 8.0
- MST1R: biochemical pActivity 7.6
- MUSK: biochemical pActivity 6.08
- MYLK: biochemical pActivity 5.46
- MYLK2: biochemical pActivity 7.04
- MYLK3: biochemical pActivity 8.7
- MYLK4: biochemical pActivity 7.1
- NEK2: biochemical pActivity 5.7
- NEK4: biochemical pActivity 5.44
- NEK5: biochemical pActivity 5.64
- NEK6: biochemical pActivity 5.82
- NEK7: biochemical pActivity 5.25
- NEK9: biochemical pActivity 5.04
- NIM1K: biochemical pActivity 6.07
- NQO2: biochemical pActivity 5.52
- NTRK1: biochemical pActivity 6.8
- NTRK2: biochemical pActivity 6.14
- NTRK3 (neurotrophic receptor tyrosine kinase 3): biochemical pActivity 6.72
- NUAK1 (NUAK family kinase 1): biochemical pActivity 6.62
- NUAK2: biochemical pActivity 6.89
- PAK3: biochemical pActivity 6.11
- PAK4: biochemical pActivity 5.7
- PDGFRA: inhibitor; biochemical pActivity 7.27
- PDGFRB: biochemical pActivity 8.25; cellular pActivity 8.14
- PDPK1: biochemical pActivity 6.0
- PHKG1: biochemical pActivity 6.19
- PHKG2: biochemical pActivity 5.05
- PIM2: biochemical pActivity 5.9
- PIP4K2B: biochemical pActivity 6.58
- PIP5K1A: biochemical pActivity 5.72
- PIP5K1C: biochemical pActivity 5.37
- PKN1: biochemical pActivity 6.75
- PKN2: biochemical pActivity 5.0
- PKNB: biochemical pActivity 6.52
- PLK2: biochemical pActivity 6.24
- PLK4: biochemical pActivity 5.9
- PRKAA1: biochemical pActivity 6.28
- PRKAA2: biochemical pActivity 6.09
- PRKAG1: biochemical pActivity 6.03
- PRKAG2: biochemical pActivity 5.95
- PRKCD: biochemical pActivity 5.7
- PRKCQ: biochemical pActivity 5.5
- PRKD2: biochemical pActivity 5.7
- PRKD3: biochemical pActivity 5.9
- PRKX: biochemical pActivity 5.8
- PRP4K: biochemical pActivity 6.25
- RET: biochemical pActivity 7.45
- RIOK1: biochemical pActivity 6.38
- RIOK2: biochemical pActivity 6.58
- RIOK3: biochemical pActivity 6.16
- RIPK1: biochemical pActivity 6.5
- ROCK1: biochemical pActivity 6.12
- ROCK2: biochemical pActivity 5.46
- RPS6KA1: biochemical pActivity 6.35
- RPS6KA2: biochemical pActivity 6.51
- RPS6KA3: biochemical pActivity 5.28
- RPS6KA4 (ribosomal protein S6 kinase A4): biochemical pActivity 6.23
- RPS6KA5: biochemical pActivity 6.17
- RPS6KA6: biochemical pActivity 5.34
- RPS6KB1: biochemical pActivity 6.62
- SBK1: biochemical pActivity 5.82
- SGK2: biochemical pActivity 5.9
- SGK3: biochemical pActivity 6.02
- SIK2: biochemical pActivity 5.43
- SLK: biochemical pActivity 6.52
- SRC (SRC proto-oncogene, non-receptor tyrosine kinase): biochemical pActivity 6.0
- SRPK1: biochemical pActivity 6.38
- SRPK2: biochemical pActivity 6.54
- SRPK3: biochemical pActivity 6.6
- STK10: biochemical pActivity 6.26
- STK11: biochemical pActivity 5.43
- STK16: biochemical pActivity 5.82
- STK17A: biochemical pActivity 6.08
- STK17B: biochemical pActivity 5.75
- STK24: biochemical pActivity 6.37
- STK25: biochemical pActivity 5.92
- STK26: biochemical pActivity 6.27
- STK3: biochemical pActivity 6.32
- STK38: biochemical pActivity 6.18
- STK39: biochemical pActivity 6.28
- STK4: biochemical pActivity 6.7
- TBK1: biochemical pActivity 6.42
- TIE1: biochemical pActivity 5.4
- TLK2: biochemical pActivity 5.58
- TNIK: biochemical pActivity 7.62
- TSSK1B: biochemical pActivity 6.3
- TYK2: biochemical pActivity 6.7
- TYRO3: biochemical pActivity 5.03
- ULK1: biochemical pActivity 6.7
- ULK2: biochemical pActivity 7.27
- ULK3: biochemical pActivity 6.39
- VEGFA: inhibitor
- WEE1: biochemical pActivity 5.92
- YES1: biochemical pActivity 6.24
